Organism: Homo sapiens
Source: miEAA, NPInter mature

microRNAs (2):
hsa-miR-365a-3p hsa-miR-365b-3p

microRNA set: C1QTNF6
